Organism: Homo sapiens
Source: Probes & Drugs

Targets (6):
- CYP2C9 (cytochrome P450 family 2 subfamily C member 9): biochemical pActivity 7.55
- LMNA (lamin A/C): biochemical pActivity 4.45
- CYP3A4 (cytochrome P450 family 3 subfamily A member 4): biochemical pActivity 4.4
- CYP2C19 (cytochrome P450 family 2 subfamily C member 19): biochemical pActivity 4.95
- TGR: biochemical pActivity 6.85
- MAPT (microtubule associated protein tau): biochemical pActivity 4.6

Compound: PD226583
